Organism: Drosophila melanogaster
Source: FlyEnrichr library GO Biological Process 2018
Set type: genes annotated to a Gene Ontology biological process

Genes (41):
atl brat CaMKII CASK Cdc42 Cdk5 Cip4 Cul2 Cul5 cup Dad DIP-gamma dpr11 drpr dysc Eps-15 Fas2 futsch hiw HSPC300 Kat60 kis metro Nsf2 nwk
Pi4KIIIalpha PIP5K59B pum Rab8 S6kII slo spin Syn1 Syn2 Syx4 Tbce TBPH tkv veli WASp wit

Set: regulation of neuromuscular junction development (GO:1904396)
